multiple endocrine neoplasia type 1
Homo sapiens, GenCC gene-disease validity submissions

Identifier: MONDO:0007540

Genes (1):
- MEN1 (menin 1): limited (autosomal dominant, Ambry Genetics); definitive (autosomal dominant, ClinGen) PMID:9103196 PMID:28743793; strong (autosomal dominant, Labcorp Genetics (formerly Invitae)) PMID:1352309 PMID:2894610; supportive (autosomal dominant, Orphanet) PMID:20301710; 1 more
